agenesis of corpus callosum, cardiac, ocular, and genital syndrome
Danio rerio, Alliance of Genome Resources disease annotations

A syndrome that is characterized by global developmental delay and/or intellectual disability, corpus callosum agenesis or hypoplasia, craniofacial dysmorphisms, and ocular, cardiac, and genital anomalies and that has material basis in heterozygous mutation in the CDH2 gene on chromosome 18q12.

Identifier: DOID:0080948
Synonyms: ACOGS
Parent terms: is a heart disease; is a reproductive system disease; is a syndrome; is a eye disease; is a Agenesis of Corpus Callosum
Evidence codes: IEA electronic annotation

Associated genes (1):
- cdh2 (cadherin 2, type 1, N-cadherin (neuronal)): implicated via orthology, IEA based on CDH2 (Hsa)
